regulation of spindle assembly
Caenorhabditis elegans, Gene Ontology annotations

Any process that modulates the rate, frequency or extent of spindle assembly. Spindle assembly is the aggregation, arrangement and bonding together of a set of components to form the spindle, the array of microtubules and associated molecules that serves to move duplicated chromosomes apart.

Identifier: GO:0090169
Synonyms: regulation of spindle formation
Parent terms: is a regulation of spindle organization; is a regulation of organelle assembly
Regulates: regulates spindle assembly
Child terms with annotated genes: regulation of mitotic spindle assembly (3); positive regulation of spindle assembly (1)
Aspect: biological process
Evidence codes: IGI genetic interaction

Genes annotated directly (4):
- zyg-1 (putative serine/threonine-protein kinase zyg-1): involved in, IGI with UniProtKB:G5ED29 PMID:27689799; IGI with UniProtKB:G5ED29, szy-20 PMID:27689799; IGI with szy-20 PMID:27689799; IGI with szy-20, pab-1 PMID:27689799; 1 more
- szy-20 (SUZ domain-containing protein;Suppressor of zyg-1 protein 20): involved in, IGI with UniProtKB:G5ED29, zyg-1 PMID:27689799; IGI with zyg-1 PMID:27689799; IGI with zyg-1, pab-1 PMID:27689799
- atx-2 (Ataxin-2 homolog;Sm domain-containing protein): involved in, IGI with szy-20, zyg-1 PMID:27689799; IGI with zyg-1 PMID:27689799
- pab-1 (Polyadenylate-binding protein): involved in, IGI with szy-20, zyg-1 PMID:27689799; IGI with zyg-1 PMID:27689799

Further genes annotated to more specific terms (3):
npp-21, ran-3, Y67D2.5
